# regulation of semaphorin-plexin signaling pathway

Organism: Canis lupus familiaris
Source: Gene Ontology annotations
Aspect: biological process
Evidence codes: IEA electronic annotation

Any process that modulates the frequency, rate or extent of semaphorin-plexin signaling pathway.

Genes annotated directly (1):
- GDNF (glial cell derived neurotrophic factor): involved in, IEA

Further genes annotated to more specific terms (1):
HAND2

Identifier: GO:2001260
Synonyms: regulation of semaphorin-plexin signalling pathway
Parent terms: is a regulation of signal transduction
Regulates: regulates semaphorin-plexin signaling pathway
Child terms with annotated genes: positive regulation of semaphorin-plexin signaling pathway (1)
